Organism: Mus musculus
Source: Enrichr library Allen Brain Atlas
Set type: genes expressed above or below the brain average in a brain structure
Resource: http://www.brain-map.org/

Up-regulated or higher (301):
A1bg, Abra, Acadm, Acrbp, Acrv1, Adamdec1, Adamts2, Agpat3, Agrn, Aldh1a3, Ambn, Ampd2, Ankrd28, Armcx5, Armcx6, Arrdc5, Atp6v0a1, Atp8b1, Atpsckmt, Bank1, Batf, Bbs5, Bcl2, Blmh, Bpifb1,
Brca2, C12ORF65, C12ORF73, C14ORF119, C1ORF233, C2ORF72, C9orf72, Capn1, Carhsp1, Carmil2, Casp14, Casp9, Ccdc138, Ccdc8, Cd48, Cd83, Cdh23, Cdk2ap1, Cdr2, Cgnl1, Chaf1a, Chaf1b, Chchd1, Chek1, Chrac1,
Chrna1, Chrne, Clrn3, Coq7, Crebl2, Cryba1, Csgalnact2, Cyp2s1, Dbx1, Dck, Dcp1b, Ddt, Ddx47, Ddx59, Dennd2c, Det1, Dguok, Dip2c, Dnajc1, Dock5, Dtd1, Eef1d, Eif2b3, Elmo1, Entpd3,
Erc1, Ercc5, Ermp1, Esrrg, Esyt1, Exosc4, Fam124b, Fam163a, Fam78b, Fanca, Fancm, Fez2, Fgfr1, Fkbp11, Fndc8, Foxj3, Fsip2, Fstl1, Fyttd1, Garin5a, Gfra4, Ggct, Gjb3, Glcci1, Glrx5,
Gls, Gpha2, Grhpr, Grk4, Gsdmd, Gsdme, Gstm1, Gtf2a1l, Gtpbp10, Haus1, Hecw1, Hpf1, Hrh1, Iars2, Ifng, Ift122, Il22ra1, Impg1, Insl5, Insl6, Ints4, Irx2, Isca2, Itgb5, Itpkc,
Kash5, Kat5, Kcna3, Kctd9, Kdm2b, KIAA1324L, Kif26b, Klf1, Krt14, Krt16, Lama1, Ldlrap1, Letmd1, Liph, LOC730159, Lpcat1, Lpp, Lrit2, Lrrc27, Lrrc46, Lrrc69, Lypd6b, Mab21l3, Mbnl1, Med31,
Megf11, Mfsd6l, Micall2, Mkrn2, Mkrn3, Mospd3, Mrap2, Mrgprf, Mrpl18, Mrpl9, Mthfsd, Mto1, Myh7, Myo1a, Nacc2, Nat1, Nbeal2, Ndufaf2, Neu2, Nhlh1, Nkrf, Nodal, Nox3, Nrbp1, Nsmaf,
Nsrp1, Nsun4, Nudt21, Nyx, Oasl2, OR2T8, Or4b1, Or56a3, P2rx5, P2rx6, Paqr5, Paqr8, Pars2, Pcdha2, Pcdhb16, Pdcd2, Pde6b, Pex14, Pgghg, Pglyrp2, Pgm3, Phospho2, Pif1, Pirb, Plac8,
Plb1, Pld1, Plekha8, Plekhf2, Plekhg3, Plin4, Ppih, Prodh2, Prss42, Psmd5, Ptcd2, Ptk6, Qprt, Rab30, Rap2c, Recql5, REG1A, Retsat, Rgs6, Rhoj, Rida, Rinl, Rnf128, Rnf222, Rorc,
Rtn2, S100a9, S100b, Sdr39u1, Sec24a, Spp1, Sgpp2, Sipa1l2, Slc16a12, Slc27a3, Slc36a4, Slc38a4, Slc39a14, Slc45a3, Slc4a9, Snrnp48, Snrpd3, Spag1, Spmap2, Srprb, Stat2, Stk31, Surf2, Syt15, Sytl4,
Taok2, Tas1r1, Tas2r146-ps1, TAS2R60, Tbrg4, Tbx15, Tbx21, Tbxas1, Tcirg1, Tent5d, Tff3, Tfpi, Tgfb1i1, Thrsp, Tll1, Tmem192, Tmem207, Tmem38b, Tmem62, Tmem87a, Tmigd1, Tmprss12, Tmtc3, Tnfsf14, Tonsl,
Tpo, Traf7, Trim36, Trim7, Tsfm, Ttbk2, Ttc23l, Ttc9c, Ttf2, Tysnd1, Ube2v2, Ublcp1, Upf2, Usp39, Usp50, Usp8, Vars1, Vasp, Vps33b, Vsx2, Yars1, Ypel5, Zcchc17, Zfp3, ZNF275,
Zscan29

Down-regulated or lower (300):
Abcc4 Abhd15 Adam12 Adamts20 Adra2b Ajap1 AKR1C4 Alas2 Amhr2 Apbb1ip Aqp2 Arhgap1 Arl13a Arl4a As3mt Astn1 Astn2 Atp7a B4galt4 Baz1a Bcar3 Bmp2k C10ORF54 C1qtnf3 C2ORF49
C2ORF50 C7ORF31 C8ORF76 C9ORF117 Cacna1g Cacna1s Calb1 Camk2a Cpb1 Cbr4 Ccdc73 Cdc40 Cdk5r1 Celf3 Chrna3 Clk4 Cnfn Cnksr1 Cnn2 Cnot8 Cpne7 Crhr2 Cstf3 Ctxn1 Cxadr
Cxcr1 Cyp17a1 Cyp20a1 CYP21A2 CYP3A7 Cyria Dbx2 Dhtkd1 Disp3 Dlx4 Doc2b Dok2 Dpt Dscaml1 E2f5 Eef2kmt Efna2 Egfr Elmo2 Ephx3 Ercc8 Esm1 Esyt3 Ets2 Etv2
Etv4 Eya1 Fer1l5 Fiz1 Fkbp10 Fkbp5 Fstl4 Fxyd3 Fyco1 Fzd3 Gabrg3 Gal3st2 Galr3 Gas7 Gdpd2 Gkn2 Gldc Gnai2 Gnb4 Gng2 Gpbp1 Gpr15 Gpr33 Gpr35 Grk3
Grtp1 Gsc Guf1 H2az2 Hes5 Hk2 Hnrnph3 Hoxa3 Hoxc12 Hoxc9 Hps1 Hs1bp3 Hspa1l Icam5 Id4 Ifitm3 Igsf9 Il18rap Inf2 Inhbe Itgal Itgb6 Itm2c Kcna4 Kcnf1
Kcnip2 Kcnk18 Kctd16 Kirrel3 Klf15 Klf4 Klk4 Kmo Krt79 Krtcap3 Ldha Lhx2 Lpcat3 Lrrc23 Lrrc38 Marchf4 Marveld1 Met Mfge8 Mid1 Mmd Mmp28 MRGPRX4 Mro Msn
Mthfs Mtnr1b Muc15 Nat14 Nccrp1 Ncf2 Nckap5 Necab1 Nedd4l Nek11 Nfkbil1 Nhlrc3 Nmu Nol4 Npas2 Npy1r Nr2f2 Nr3c1 Nts Nwd1 Opn4 Or1j1 Or5a1 Or8d4 Or8i2
Osr2 P2ry1 P2ry6 Palld Pcdh8 Pcdha11 Pcdhga10 Pcdhga11 Pcdhga12 Pcdhga4 Pcdhga8 Pcdhgb2 PCDHGB3 Pcdhgb5 Pcdhgb6 Pcdhgc4 Pcsk1 Pde11a Pdzrn4 Pex7 Pgk2 Pheta2 Pibf1 Pjvk Pkdrej
Pknox2 Pla2g4f Pof1b Pole Pou2f2 Pou4f2 Ppm1m Ppp1r27 Ppp2r1b Ppwd1 Prkcq Prrg3 Psmd8 Ptchd3 Ptpn2 Ptpro Ptprz1 Ramp1 Rbm39 Rc3h1 Rcn1 Rccd1 Rfx6 Rgr Rims3
Ripor2 Rorb Rpl21 Rreb1 Rrm2 Rs1 S100a13 S1pr3 Saxo2 Scrn1 Sec14l3 Sec61a1 Septin12 Serp2 Serpinb9 Sh2d1a Sh2d6 Slc16a7 Slc17a3 Slc17a9 Slc22a14 Gda Slc36a2 Slc39a8 Slc68a1
Slco2b1 Smarca1 Snai2 Sox14 Spag8 Spam1 Spata25 Sphkap Sra1 St14 Stac Stk32c Syt10 Syt16 Tac1 Tas2r131 Tbccd1 Tle4 Tmem121b Tmem167 Tmem202 Tmem47 Tmem91 Tnfaip8 Tnik
Tnrc18 Traip Tram1l1 Trim45 Trps1 Ttc16 Ttpal Txndc2 Ucp1 Unc5d Usp46 Vamp7 Vash1 Xkr4 Zbtb22 Zbtb37 Zbtb44 Zdhhc2 Zfp488 Zfp57 ZNF189 ZNF43 ZNF688 ZNF7 ZNF778

Set: intermediate part of r3B
